Organism: Homo sapiens
Source: miEAA, NPInter precursor

microRNAs (7):
- hsa-mir-107
- hsa-mir-181c
- hsa-mir-181d
- hsa-mir-29c
- hsa-mir-32
- hsa-mir-448
- hsa-mir-6838

microRNA set: ARIH1
